microRNA set: regulation of neuron projection arborization (GO:0150011)
Species: Mus musculus
Database: miEAA, GO Annotations indirect mature

microRNAs (20):
mmu-miR-136-5p, mmu-miR-149-5p, mmu-miR-15a-5p, mmu-miR-17-5p, mmu-miR-181a-5p, mmu-miR-1839-3p, mmu-miR-1902, mmu-miR-192-5p, mmu-miR-215-5p, mmu-miR-223-3p, mmu-miR-24-3p, mmu-miR-26a-5p, mmu-miR-297a-5p, mmu-miR-324-3p, mmu-miR-340-5p, mmu-miR-34b-5p, mmu-miR-362-5p, mmu-miR-541-5p, mmu-miR-758-3p, mmu-miR-7b-5p
